microRNA set: APEH
Species: Homo sapiens
Database: miEAA, miRTarBase mature

microRNAs (6):
- hsa-miR-1-3p
- hsa-miR-615-3p
- hsa-miR-193b-3p
- hsa-miR-186-5p
- hsa-miR-30a-5p
- hsa-miR-34a-5p
